allergic conjunctivitis
Xenopus laevis, Alliance of Genome Resources disease annotations

A chronic conjunctivitis that is an inflammation of the conjunctiva involing red, itchy, and watery eyes a resulting from an exposure to an allergen or an irritant.

Identifier: DOID:11204
Synonyms: Allergic Conjunctivitides; Atopic Conjunctivitides; Atopic Conjunctivitis
Parent terms: is a chronic conjunctivitis; is a Immediate Hypersensitivity
Evidence codes: IEA electronic annotation

Associated genes (10):
- muc4.L (mucin 4, cell surface associated L homeolog): marker via orthology, IEA based on MUC4 (Hsa)
- muc4.S (mucin 4, cell surface associated S homeolog): marker via orthology, IEA based on MUC4 (Hsa)
- tlr9.L (toll like receptor 9 L homeolog): marker via orthology, IEA based on TLR9 (Hsa)
- il4r.S (interleukin 4 receptor S homeolog): implicated via orthology, IEA based on IL4R (Hsa)
- il10.S (interleukin 10 S homeolog): marker via orthology, IEA based on IL10 (Hsa)
- muc2.L (mucin 2, oligomeric mucus/gel-forming L homeolog): marker via orthology, IEA based on MUC2 (Hsa)
- il4r.L (interleukin 4 receptor L homeolog): implicated via orthology, IEA based on IL4R (Hsa)
- tnc.S (tenascin C S homeolog): implicated via orthology, IEA based on TNC (Hsa)
- il10.L (interleukin 10 L homeolog): marker via orthology, IEA based on IL10 (Hsa)
- tnc.L (tenascin C L homeolog): implicated via orthology, IEA based on TNC (Hsa)
